primary autosomal recessive microcephaly 25
Mus musculus, Alliance of Genome Resources disease annotations

A primary autosomal recessive microcephaly that has material basis in homozygous mutation in the MAP11 gene on chromosome 7q22.

Identifier: DOID:0051036
Synonyms: MCPH25
Parent terms: is a autosomal recessive primary microcephaly
Evidence codes: IEA electronic annotation

Associated genes (1):
- Trappc14 (trafficking protein particle complex 14): implicated via orthology, IEA based on TRAPPC14 (Hsa)
